TG(20:3(5Z,8Z,11Z)/18:3(9Z,12Z,15Z)/18:2(9Z,12Z))
Homo sapiens, Harmonizome dataset HMDB Metabolites of Enzymes

Link: http://www.hmdb.ca/metabolites/HMDB51286
Set type: metabolite
Association: protein-metabolite associations by manual literature curation
Measurement: association by literature curation

Genes (34):
- APOA1 (apolipoprotein A1)
- APOA4 (apolipoprotein A4)
- APOA5 (apolipoprotein A5)
- APOB (apolipoprotein B)
- APOC3 (apolipoprotein C3)
- APOE (apolipoprotein E)
- CD36 (CD36 molecule (CD36 blood group))
- CEL (carboxyl ester lipase)
- CES1 (carboxylesterase 1)
- CETP (cholesteryl ester transfer protein)
- CPT1A (carnitine palmitoyltransferase 1A)
- CPT1B (carnitine palmitoyltransferase 1B)
- CPT2 (carnitine palmitoyltransferase 2)
- DGAT1 (diacylglycerol O-acyltransferase 1)
- DGAT2 (diacylglycerol O-acyltransferase 2)
- LIPA (lipase A, lysosomal acid type)
- LIPC (lipase C, hepatic type)
- LIPE (lipase E, hormone sensitive type)
- LIPF (lipase F, gastric type)
- LIPG (lipase G, endothelial type)
- LPL (lipoprotein lipase)
- MGLL (monoglyceride lipase)
- MOGAT1 (monoacylglycerol O-acyltransferase 1)
- MOGAT2 (monoacylglycerol O-acyltransferase 2)
- MOGAT3 (monoacylglycerol O-acyltransferase 3)
- MTTP (microsomal triglyceride transfer protein)
- P4HB (prolyl 4-hydroxylase subunit beta)
- PLB1 (phospholipase B1)
- PNLIP (pancreatic lipase)
- PNLIPRP1 (pancreatic lipase related protein 1)
- PNLIPRP2 (pancreatic lipase related protein 2 (gene/pseudogene))
- PNPLA3 (patatin like domain 3, 1-acylglycerol-3-phosphate O-acyltransferase)
- PNPLA4 (patatin like domain 4, phospholipase and triacylglycerol lipase)
- SLC27A1 (solute carrier family 27 member 1)
